Ectopic Manchette MP:0009377
Mus musculus, Enrichr library MGI Mammalian Phenotype Level 4 2024

Set type: genes associated with a phenotype
Resource: http://www.informatics.jax.org/

Genes (12):
Cfap65, Cfap69, Clip1, Dpy19l2, Ggnbp2, Hook1, Krt19, Rfx2, Smap2, Spag4, Spast, Ube2b
